Gene list: HP_AXILLARY_LYMPHADENOPATHY
Species: Homo sapiens
Database: MSigDB 2026.2.Hs, Human Phenotype Ontology
Description: Axillary lymphadenopathy. Enlarged lymph node located in the axillary region (armpit). []
Exact source: HP:0034752

Members (6):
ISG15, RAG2, DCLRE1C, NCF2, RAG1, IRF1
